Phenotype: abnormal aorta collagen fibril morphology
Species: Mus musculus
Database: Mouse Genome Informatics, Mammalian Phenotype annotations of single-gene genotypes
Description: any structural anomaly of the connective tissue bundles in the extracellular matrix of aorta tissue that are composed of collagen, and play a role in tissue strength and elasticity
Identifier: MP:0011640
Parent terms: is a abnormal aorta tunica adventitia morphology

Genes whose perturbation gives this phenotype (3):
- Csf2 (colony stimulating factor 2 (granulocyte-macrophage)): Csf2<tm1Mlg>/Csf2<tm1Mlg> PMID:12890699
- Ddr1 (discoidin domain receptor family, member 1): Ddr1<tm1Lex>/Ddr1<tm1Lex> PMID:27329311
- Pepd (peptidase D): Pepd<dal>/Pepd<dal> PMID:21472842
